Gene set: JUND_MEL cell line_mm9_1
Species: Mus musculus (genes given as human orthologs)
Database: Harmonizome dataset ENCODE Transcription Factor Binding Site Profiles
Set type: transcription factor binding site profile
Association: gene-transcription factor binding site profile associations by binding of transcription factor near transcription start site of gene in cell line
Measurement: transcription factor DNA-binding by ChIP-seq

Genes (209):
SHOX2, ATP13A3, B4GALNT2, ARPC1B, SIN3A, USP49, ZNF324, COPG2, MRPL16, GSTA3, SIAH2, ANXA2, UBE2E3, L3HYPDH, PTPRJ, CLK4, FLI1, ADAMTS6, GPHN, LEFTY1, PPTC7, WHAMM, TCN2, ZNF565, ARRB1,
SPHK1, TREML1, GASK1B, YPEL5, WIPF2, C3AR1, ERGIC1, ABCB10, NHERF1, NYAP1, CLIC1, BBX, CORO1C, GADD45G, HPF1, PUS7, MIR143, GRIK5, DRC8, ABCG4, FADD, WDR54, TBL3, MED11, RASL10A,
TMEM217, OAS3, C17orf58, KLF7, STBD1, AEBP2, NFAT5, ZCCHC9, RECQL5, NXF2, CCDC85B, VAMP2, NT5DC3, CAND2, BAIAP3, STAT3, ACAT1, MFSD6, PLAU, SEPTIN8, PREX1, LY75, UBE2F, RANBP2, SAP30BP,
TADA1, PTK2B, KLHL15, FKBP14, PFDN2, RAB5A, OPTN, CFAP96, JPH4, FHIP2B, EGR1, DDX39A, HOXC6, KAT6A, DLX1, IL7R, EMILIN2, SYDE2, PAIP1, TRIB3, TTC39A, XBP1, ATG2A, PITPNC1, CDH24,
AVEN, MIR145, GRIA3, DDAH2, NIT1, DTX4, SPATA7, SOCS5, ARID3A, PTGDR2, TNKS, CTNNA1, TASL, DHRS11, CEP350, SLC29A1, NR6A1, LYPD8, KBTBD8, LRRC8C, TBC1D22B, RELT, SLC38A5, EXD2, GDF11,
DLL4, PHF21A, HOXB13, GAPVD1, BRWD3, PLN, VGLL4, LGALS7, CD151, FUBP3, LONP1, PLAUR, NDUFAF1, STK3, ICMT, SERPINB5, MEIS2, SYP, MGRN1, SLC39A8, MAST1, BRIP1, BTNL10P, PPP1R1B, MIR200B,
SH3BP1, SLC17A4, KIFC3, ARHGDIB, GNAI3, LTA, NFIX, ALPK3, WDR45, COLQ, C2orf81, STAU2, AMDHD1, PRKCE, CD200R1L, RPL3L, NAA16, FYB1, TMEM62, TIMM8A, EZR, BAHD1, HECA, MARK4, SHFL,
LTB, PKN2, S100A10, PLGRKT, ARFIP1, CIC, PROCA1, PLEKHA8, MNT, ATP9B, CPSF2, LCP2, ARID1B, BOLA1, LAMC1, TINAGL1, MRPL3, FAM78A, LAG3, TIPE1, RBP2, GPR174, STX2, VANGL2, UFSP2,
USP15, SCD5, CCDC38, LMO4, CTSE, ZFP36L1, HLA-DMB, JKAMP, ANGPT1
